# 31 host factors of SARS-CoV-2 in HEK293T-hACE2 cells with MOI 0.3 from CRISPR screen of Grodzki et al.

Organism: Homo sapiens
Source: Enrichr library COVID-19 Related Gene Sets 2021
Set type: gene sets from coronavirus studies: infection signatures, host interactors and screen hits
Resource: https://maayanlab.cloud/covid19/

Genes (28):
- ARPC5L (actin related protein 2/3 complex subunit 5 like)
- ACE2 (angiotensin converting enzyme 2)
- SLC12A9 (solute carrier family 12 member 9)
- WDR91 (WD repeat domain 91)
- CTSL (cathepsin L)
- CTBP2 (C-terminal binding protein 2)
- SLC39A1 (solute carrier family 39 member 1)
- RNH1 (ribonuclease/angiogenin inhibitor 1)
- CTNS (cystinosin, lysosomal cystine transporter)
- GNPTG (N-acetylglucosamine-1-phosphate transferase subunit gamma)
- GDI2 (GDP dissociation inhibitor 2)
- LUC7L2 (LUC7 like 2, pre-mRNA splicing factor)
- MTMR9 (myotubularin related protein 9)
- RAB7A (RAB7A, member RAS oncogene family)
- MED13 (mediator complex subunit 13)
- STRADA (STE20 related adaptor alpha)
- WDR81 (WD repeat domain 81)
- GNPTAB (N-acetylglucosamine-1-phosphate transferase subunits alpha and beta)
- CCZ1 (CCZ1 vacuolar protein trafficking and biogenesis associated)
- SNX27 (sorting nexin 27)
- CDH2 (cadherin 2)
- VAC14 (VAC14 component of PIKFYVE complex)
- PEX10 (peroxisomal biogenesis factor 10)
- PEX1 (peroxisomal biogenesis factor 1)
- LYSET (lysosomal enzyme trafficking factor)
- VPS35 (VPS35 retromer complex component)
- CCZ1B (CCZ1B vacuolar protein trafficking and biogenesis associated)
- F8A1 (coagulation factor VIII associated 1)
